MECOM (MDS1 and EVI1 complex locus) (part 5 of 5)
Homo sapiens, GTRD 20.06

Method: at least one ChIP-seq meta-cluster of the factor in the promoter, -1000 to +100 bp from the transcription start site

Bound genes, continued:
AC069503.3, SMC2, AP3D1, ENSG00000234062, NDEL1, MRPL18, KDM6A, TK2, CACNB3, UBOX5, ENSG00000234663, NR1H2, LUZP1, PMEPA1, RNU6-1232P, RAB7A, FOXP1, SLC12A2, AFG3L1P, PLOD1, SH3BGR, CELF6, SCAP, DYRK2, AC116035.1,
PDP1, GPATCH8, ANXA1, ITPR2, CRACDL, CASKIN1, RNF2, AC064836.3, DNAJC10, VAV3-AS1, PDE4DIP, SH3TC2, CCDC51, ENSG00000179141, ENSG00000255966, NADK2, ENSG00000245322, S100A9, PTRH2, STMN4, RIMKLB, PLEKHA8, RN7SL618P, RAD51B, SP2,
MCF2L2, CCDC43, HOOK2, SNHG17, BTBD3, E2F5, LOC124902803, DHX38, CHMP1A, CNN1, LNCEGFL7OS, CLDN11, MPZL3, GRIN2A, RILPL2, ANKFY1, AC005344.1, KMT5A, RNF145, LRWD1, ENSG00000213104, DMTF1, ENSG00000198211, E2F2, PDE1A,
STKLD1, BCL7A, ENSG00000279450, SPACDR, JARID2-AS1, ARL13B, SLC14A1, PIAS2, MAGOH-DT, PEAK1, NCAPD3, ANKHD1-DT, AC243960.1, HMG20B, PROSER2, LCMT1, PIERCE2, ATG3, TET1, MAPK3, ENSG00000280987, PTPMT1, TP53BP1, RIOK1, ENSG00000255121,
TMEM138, ZKSCAN2-DT, NINJ2, G3BP2, CCNJ, MDH1, MICAL3, ENSG00000272162, SLC35B4, KLF17P2, NAPRT, HSPA2, PCDH7, LRRC3B, USP43, PFDN6, H3P15, IBA57, CLEC4OP, RPL10, PDS5A, NUP107, CMAS, TASOR, PPP5C,
CHRNA3, BICC1, MBTPS1, LRRC8E, SYCE1L, LUCAT1, HLCS, UBE2B, AC079907.1, DNASE1, LINC00254, TMEM63A, ENSG00000278861, ENSG00000251301, CPQ, IRAK1, TSPYL1, ENSG00000223353, AC009961.1, GPN2, TM4SF1-AS1, PLEKHB2, GUSBP5, ACTR1B, EIF4A2,
AC116366.1, AL356488.2, ENSG00000262481, RNF103, LINC02175, ANPEP, DROSHA, CCDC40, NDUFAF4, IL15RA, CLCN6, CHRNA7, CROCCP3, TNFSF12, ERO1A, UBAC2-AS1, USP39, ENSG00000249096, ERRFI1, ENSG00000232608, TMCC1-DT, ZKSCAN1, KIF3C, NMD3, RNF26,
CNGA1, ENSG00000278045, ENSG00000276302, CLTB, MAP6D1, LYRM2, PSMC4, MIR3679, TWF2-DT, TARM1, UNKL-AS1, ADGRG7, CORO1C, RALGDS, SMTN, MAN2B2, NUCB1, ZNF184, ZKSCAN3, Z97198.1, TRDMT1, FLT1, NIFKP8, METTL4, ZNF146,
LOC124904686, CD44, SDHAF1, S100A2, N4BP2L1, FZD1, LRR1, MS4A4A, PDHX, ENSG00000231414, EIF4E2, ENSG00000231302, LIPT2-AS1, FXYD5, LINC02055, CSNK1G1, LLGL1, ENSG00000260498, SLX9, NFIL3, NF2, RHOC, GTPBP4, DKK2, CLIC1,
AC009495.3, DDX46, SH3BP1, ENSG00000233396, TRPV2, LINC01121, NFS1, GUCY1A2, STX18, ENSG00000249920, DNAJB14, DAZAP2, RPL13AP27, R3HDM2-DT, RBBP8-AS1, METTL2B, ABCC3, PHTF1, ENSG00000279140, ENSG00000272282, LIAT1, USP2-AS1, ATXN2, MANBA, IHH,
MAFK, PRDM1, CNOT1, SIRAL2, RPL22P16, SETD4, UFC1, AC100778.3, ALOX5AP, TRIOBP, C10orf88, ZNF830, TNNT3, RNPC3, TAF4B, AC009097.4, SOWAHC, HSF4, ENSG00000243193, LOC124904809, BIRC2, C18orf32, FAHD2A, SIAH2, NYAP2,
RFC4, NOP9, RPN2, MIR3154, COMMD3-BMI1, BIRC3, RPA3, AC002056.2, OIP5, TP53TG5, BCL6, TXLNGY, CDC42EP2, GPR160, ENSG00000255144, SMAGP, PTEN, GDF5, ENSG00000265818, SMG9, SMIM26, CCL19, AC008897.2, SEPTIN9, CD48,
ENSG00000254929, SCIRT, CTNNBIP1, ZFPM2, PLEKHJ1, KCTD14, LINC00881, PPIG, MPG, ATP8B4, ACY3, COL16A1, DDHD2, PROSER2-AS1, RESF1, MRFAP1L1, QRICH1, STMN3, ENSG00000271888, UBE3C, SLC48A1, CHIC2, AC013726.1, SNORD20, EP400,
SAMD3, HSD17B11, ERICH5, AGMAT, PSMA2, H1-4, ATP1A3, RASGEF1B, AC073263.2, ENSG00000260828, CD93, DOP1B, DNMT3A, TIE1, CPEB2-DT, AL139288.1, ENSG00000280046, ST6GALNAC6, TMEM273, FUT8, KLHL20, MTCO1P4, ARHGEF2-AS2, C19orf38, WDR83,
ADD1, SCO2, PSMD6, ZNF346, TNFRSF8, SSX2IP, ENSG00000229970, PRUNE1, SH2D3C, S100A12, SUPT16H, SASS6, ZMYND15, MRPS18B, PPFIA4, PRPF39-DT, TM9SF1, PNPLA3, MIR1297, NDUFB9, ENSG00000257818, ATP11A, AC092608.1, SYNE3-AS1, FNBP1,
LSM2, ENSG00000259641, SCP2, ENSG00000263020, AL136131.3, LRRC8C, ENSG00000215464, TMEM185A, GOLPH3L, IRAG2, SYTL2, SCFD2, ENSG00000259413, PAWR, XXYLT1, LOC105375743, ADAM9, TDRKH, ENSG00000144785, AL356441.1, VIM, ZNF608, NELFCD, TAF1B, ENSG00000177418,
POLD4, HIP1R, PSMB5, APAF1, ENSG00000280303, YWHAE, COG5, TNRC18, CHCT1, RELA, SLC26A6, ANKRD6, PIGBOS1, CLDN4, ENSG00000267395, WDFY4, ENSG00000214264, STAG2, MRPS14, SFPQ, ENSG00000225850, AC078846.1, ENSG00000266955, RTN2, AMFR,
LINC02015, ARMC3, TNNC2, SENP8, LXN, UCP2, PIBF1, PROC, ENSG00000234350, MIR4787, RNA5SP208, ENSG00000281501, FIZ1, GTF2H2C, ENSG00000272921, GCN1, ZNF30, MIR124-1HG, DACT1, GFUS, TSPEAR-AS1, KLHDC8B, MYB, PEX5, AP001107.3,
GPR107, FAM3C, SLC52A2, EXOC6, BLOC1S6, TRIM65, ENSG00000228015, ENSG00000228956, PEX16, WDFY1, TDRKH-AS1, AL117332.1, UBE2D3, C1orf53, MIF, MED22, LCT-AS1, ARPC5L, HEY2-AS1, ENSG00000229036, SPHK1, ACKR2, FBXO45, AP001412.1, HSPB1,
LINC00964, RNF180, GPAT4, CCDC162P, ZNF19, PCSK7, CCNT2, CDC20-DT, LYST, EEF1E1, SNX16, ZNF33A, MIR4648, USF2, RAG1, AL136164.1, ZNF302, MT-CYB, AC114271.1, TRGJP2, MBD6, AC051619.8, ZNF853, ZFAND2A-DT, PTP4A3,
ACAD8, ENSG00000237753, TRGV2, PMPCB, TLCD1, SCAF1, TMEM52, SUGP2, ITM2C, GRAMD1A, LOC105376805, MIR6763, FNTA, CTSS, KCTD2, MIR759, SRD5A1, RN7SK, ENSG00000274322, ENSG00000242759, R3HCC1, PSMA1, ZFP69B, ENSG00000259565, POLR1B,
GPR166P, TFB1M, ZNF107, ANKRD46, METTL25B, ENSG00000259595, AL035701.1, THOC7-AS1, SIN3B, MOSPD3, SPRY2, NDUFA5, ANKRD50, DHRS7, TIFA, AP003068.1, KISS1R, SLAMF7, MAP1LC3B, EXOSC7, EHMT2, DCAF4, OXER1, AC142472.1, VAV1,
WASHC2FP, CLHC1, HCG25, MYOZ3, ST8SIA4, ENSG00000280331, S1PR2, NT5C2, ENSG00000255995, UBA7, JOSD2, ENSG00000239523, PLCXD1, CCDC59, AMZ2, CCAR1, PUF60, ENSG00000214826, IWS1, MIR548AW, CREB3L2-AS1, ZNF611, LINC01410, HDHD2, RTRAF,
CHST10, PTS, NCBP2, LINC01585, YBEY, TRAJ61, STAT5B, STAG3L3, USP31, LATS1, VPS13C, FER, MFF-DT, PTCD3, EPHB4, ENSG00000232173, AL049569.1, GK5, PLCXD2, HIPK2, IFI16, ENSG00000249301, ILRUN, TMEM65, ENSG00000255422,
SP7, TNIP3, ZNF77, SACK1E, ANKHD1-EIF4EBP3, CKLF-CMTM1, RNF149, CCDC169-SOHLH2, TMEM127, CYREN, HMOX1, SEC22C, RBM12B-DT, ZMIZ1, ENSG00000271443, SNORD12C, CNOT2, CD163, MIATNB, ARL6IP1, ADCY3, GNAI2, TRMT6, RNU6-1262P, TIA1,
MNX1, CBX4, PLEKHH1, OTUD6B, EIF2B1, FXR2, NMRK1, VMP1, RSAD1, ENSG00000229399, TLX1, ERI2, CAST, AC144450.1, ACHE, PRKCH, ATP5MF-PTCD1, ENSG00000270330, KATNBL1, TMEM200A, ACTMAP, DNAJC28, LINC02622, DCK, LONP2,
ENSG00000260093, GBE1, TMEM165, MAGEF1, BOLA3, EXT2, AL590714.1, OCIAD1, ENSG00000236008, TPX2, FAM66C, KCNJ2-AS1, DGKI, MED6, SDF2, RNA5SP283, TRPM7, PRDX1, PDS5B, OSER1-DT, PRRC2A, SFRP5, DYNLRB1, NDUFAF5, SCYL2P1,
ITGB2, CD99, HSD17B1, PLEKHG2, AC044802.2, BBC3, DNM1L, CREB3L4, AC023389.1, RAB3IL1, HGFAC, SSBP3-AS1, CYP51A1-AS1, SGTB, AC004803.1, QKI, NBPF12, AL139384.2, EBPL, RAB6A, ADPRS, B4GALT6, H1-10, UQCRC1, ENSG00000260005,
POR, HES4, RPL38, SLTM, ENSG00000260357, RBM25, LOC105374901, ENSG00000238021, ZNF550, ENSG00000235888, RNU6-92P, CA5BP1, RNU7-51P, USH1G, VDAC1, ZC3H7A, ENSG00000256917, SETBP1-DT, MST1L, PLEKHG5, RAB15, KIAA1958, RNU4ATAC, UBL7, UNC79,
CCDC77, AC242426.2, RHEBL1, AC090607.5, ENSG00000215440, B3GALNT2, PABPC1, LINC00466, IRF1, NUS1, PMP22, ENSG00000272679, DHRS9, KPTN, GTF2IP12, ADGRE5, TMEM164, AC079600.3, AL645608.8, PANK4, TRUB1, RAD9A, SNHG8, CISD2, ABCC1,
LARP4, ABCA15P, DAZAP1, ENSG00000259054, ENSG00000257221, ATP8A1, ZNF691-DT, ENSG00000283635, AC122108.2, MORC2, ACSL1, ENSG00000258539, ENSG00000271784, PIGW, ENSG00000267751, AL008635.1, PTPN18, HS3ST3B1, RPL19P14, ENSG00000141858, CCR10, RABGGTA, FLNC-AS1, AC079766.1, CYP2J2,
LSM5, ARMC6, PRC1, SMARCC2, DDX11L5, EIF2S1, NCR1, ENSG00000259498, AL117350.1, PBX1, SNORD48, ELAVL4, TPI1P2, AC073878.2, TRMT5, APIP, RPL37, ENSG00000273724, DNAI4, CALM2, CHD6, HELZ2, ZNF248, RPLP1, CENPM,
NT5DC3, SKOR1-AS1, CWC15, METTL14-DT, EFR3B, MAP3K6, SNTB1, SLCO4A1, ENSG00000270682, GUSBP1, FYB1, RBM41, THYN1, CCDC13, SNORD13, AC005632.3, WDR55, RN7SL672P, RPGRIP1, PRKCB, QTRT1, PLGRKT, LOC100422497, ENSG00000229862, NCBP2AS2,
LINC00471, ENSG00000267312, ARVCF, SWT1, LSP1, FOLR2, PSMC1, LOC100129215, IGFL2-AS1, SNX22, CCDC124, TOMM6, TUBD1, MSANTD2, ENSG00000282278, ENSG00000265342, RNA5SP296, RAB33B-AS1, B3GALT9, LOC105376892, MLEC, GLIPR2, TMEM168, GMNN, MKLN1,
ACAD9, GTF3C4, KIFAP3, NIPSNAP1, AL023806.1, ENSG00000274520, LINC02361, SRGAP2B, ENSG00000261886, NAA35, CERS5, TRBV27, CAP1, BBS2, SNHG7, HOTAIRM1, PPARG, DVL3, AC005324.5, ZNF616, KMT2D, RPL5P13, ENSG00000283590, ENSG00000244061, ENSG00000231584,
LARP7, CYP4F22, ARHGAP24, MOCS2-DT, ENSG00000273677, BCL2L2-PABPN1, CFAP20, CYP1B1-AS1, CHST11, FASTKD2, SVOP, LOC105372430, EDN1, AC025766.1, NUP93, DDX31, RREB1, AC009505.1, BAIAP2, HGH1, ENSG00000236278, MIR34AHG, LOC100128059, ENSG00000254305, PECR,
CT75, TUBGCP5, PITHD1, H4C2, PRR14L, STK17B, CEP170B, LOC124900536, ENSG00000273015, NACA, LOC124904963, RPAP2, ATL1, RPL27P3, TMEM260, CORO2B, RNF213-AS1, ERMARD, MICU1, MRPL2, ZNF234, DNAJC2, HLA-DMA, FAM117A, SMG6,
LACC1, LINC00972, EIF3H, CTSB, GPT2, FKTN, CFAP58-DT, MIR9-1HG, HPX, CENPP, POLR2J, ENSG00000274832, WIPF2, ARL16, PDCD5, HCG27, ENSG00000237234, ENSG00000253228, ENSG00000233410, MDM2, FRYL, RBM26-AS1, U2AF2, KPNA3, NPAT,
CCL5, KLF5, DDX49, ZC3H13, LOC100129923, BCL10, ARHGAP19, SNORA57, ENSG00000223797, LOC105377797, SOX2-OT, FAM174C, DUSP4, NAV3, RFX5, LETM1P1, METTL21A, ENSG00000280717, YES1, TMEM134, MAN2A1, SRCAP, C3orf38, MIR4300HG, ENSG00000228007,
FKBP11, ATP6V0CP3, RALGPS1, TGFB1, NCK2, LOC105370941, PCK2, RBBP4, ATP6V1G2-DDX39B, SLC1A3, HCRTR1, EIF1, BICRAL, LINC02709, MORN2, CRTC1, B2M, RPS3A, FGFR1, MDP1, EPHB3, SNHG11, C1orf159, CLEC16A, CLN6,
PCTP, MIER1, MB21D2, AC016831.1, BCCIP, TOR2A, ATP6AP2, CRIPT, AC048383.1, AFF1, LYNX1, FLCN, EIF3L, FOXJ3, THBS1, LINC02728, COG4, C1orf105, CNIH4, KHDC1, LOC100506474, HPS5, SLCO5A1, NXPE2, KAT6A,
DERL1, ENSG00000267278, LRRC37B, STYXL1, ADCK5, UBTD1, LINC00661, ENSG00000278752, AL139424.1, NKAPP1, SAP30BP, FAM174A, LIN37, MYO9B, PCGF6, LOC101926907, NFE2L3, CYB5R3, TEX19, RRP9, ENSG00000261431, MAP1LC3B2, ACVR2A, SNHG1, RPS17P6,
ENSG00000225513, CLK1, ZNF438, WIPI2, MYPOP, ENSG00000260657, RPL10AP4, TUBGCP2, YBX3, DAG1, AL022310.1, LRP11-AS1, TTLL4, SH3RF1, IPO9-AS1, NOSTRIN, LRRIQ3, DHX16, ASAH2B, PARP4, BAZ2B-AS1, ENSG00000250727, ELMO2, FANCL, TRA2A,
GRIPAP1, XIRP2, ALOXE3, DPY30, MALSU1, KRT18P25, AC004870.4, NADSYN1, KCNE3, IPCEF1, ENSG00000229766, C1orf74, ATR, EPB42, ENSG00000205534, GALNT2, ENSG00000229228, PSEN1, SMAD3-AS1, JRK, GPRIN2, IFNAR2-IL10RB, PPP1R12C, MOSMO, GAS2,
ENSG00000279742, AC108134.2, CBX7, CTSV, RELL1, MTCH2, HDAC8, SMARCD3, LOC100130357, ENSG00000223635, PSD, SMAP2, ENSG00000227660, ZBTB3, CETN3-AS1, HSPA1A, LIMA1, SMG1, B9D2, RNU2-17P, GUCD1, ACY1, LIMK1, ENSG00000248161, BCAS2,
RRP8, ENSG00000279901, MIR6737, POMT1, TSLIG1, UCP1, TMTC2, STAP2, OSBPL3, ENSG00000235181, ENSG00000245768, LINC01671, KBTBD11-OT1, MIR548AY, ENSG00000273217, FLI1, SPINT2, SPOP, ILF2, TOGARAM1, AC015795.1, SNORA13, HSD17B4, GTF2H4, SLC2A11,
TM4SF19-AS1, ZNF767P, RINT1, MTPN, NIFK-AS1, PRKD3, SNX18, LINC01353, TEX41, PIGU, MRPL50, PALB2, MPI, ENSG00000228065, REV3L, AC091151.1, PROX2, SLC60A2, AL645608.1, TOR4A, HDAC4, COG8, HVCN1, AMPD3, BRD3OS,
RPL6, ARL4A, AC068790.3, ENSG00000274584, MS4A19P, ENSG00000244490, RPH3AL-AS1, CIAO2B, SRSF6, ZCCHC17, ARID3B, GAS5, GAR1, RMRP, ENSG00000263917, TSNAX-DT, KRABD2, WDR25, ENSG00000256950, ALS2, YAE1-DT, ZNF835, ENSG00000250634, MED14, LOC93429,
SPDL1, DST, LIMS1, RNF19B, IQCN, MIR103A2, GIMD1, ENSG00000228590, OR5BA1P, SEC22A, DDX25, MIR4710, SHCBP1L, ENSG00000255951, ARL5C, ENSG00000228485, HCLS1, PEX6, ENSG00000239911, FGD1, LOC100418885, AL451140.1, MBOAT4, FYRD1, GTPBP3,
ACER3, TMEM43, LUC7L2, AP001107.5, RNU6-1190P, AC051619.7, VIRMA, AC093668.2, SEC14L1, RPL26L1, DNAAF4, KRT20, NUDT3, KLF2, SMIM20, ENSG00000260565, AC211476.2, IFRD1, SETD5, ADO, CTCF, KLHL7, TIPARP, HIGD2A, BTG1,
SLC25A44, KBTBD2, KCNB1, ARHGAP26, CATIP-AS1, POTEH, ZDHHC1, BAP1, PHACTR1, AC015911.3, TYSND1, LDC1P, ENSG00000279021, HMGB3P22, PCDHA14, BEST1, EHD2, LINC00523, ACTG1P25, TMCC2, ENSG00000237139, TBC1D2, CDS2, NR4A2, FBXO34-AS1,
AC092756.1, THAP2, TKT, TMA7, WDR88, ENSG00000273179, PSMA5, CSNK2B, VARS2, DTNA, ZBBX, DCAF16, DYNC1I1, ENSG00000268364, ENSG00000272172, IGHD2-8, NEUROG2-AS1, ITSN2, ENSG00000228322, RECQL5, ENSG00000252139, MAN1A2, ENSG00000232465, CTTNBP2NL, AMANZI,
HERC4, FAABTP, BECN1, H2AC15, MCM5, MORC3, FAM229A, AL034428.1, SERHL, RBMS1, GSK3B, GAR1-DT, ENSG00000215572, AC022874.1, KMT2B, IGFL2, SLC6A6, LINC03126, CHMP2A, PSMB6, ILRUN-AS1, AC018410.2, SLMAP, HILPDA, UGT3A2,
TXLNA, ENSG00000254363, GINS3, TIMM10, ZDHHC3, CLDN14-AS1, ENSG00000224418, LOC122526780, TSPAN10, BRWD1P3, MIR6781, IFNAR1, GMEB1, CBR3-AS1, AGK, LINC01968, TRAV13-2, ENSG00000267002, ENSG00000237329, AP3B1, TDG, SLC39A7, KHDC4, EIF3J-DT, ELF2,
SPAG4, MIR5684, ENSG00000281641, AGGF1, SPRED1, POFUT2, SCD, GMFG, MAPK14, AC074050.2, POPDC2, AL035458.2, RPS6KA4, ANKRD28, POLR2J3-UPK3BL2, RPS18P3, KRT18P16, MRPS18A, TUT4, ENSG00000214347, F8, DDX11, LOC101929106, SAE1, CEP85,
SLC36A4, AC023906.3, DPY19L1, MIR1260B, ENSG00000257512, SARAF, CFAP251, TBC1D16, SLC35D3, FAM20C, THAP9, ENSG00000253603, CKMT2-AS1, ENSG00000251396, TIMM9, NUBPL, KLF2-DT, PRAM1, ZFP1, HSF1, ANTKMT, ABHD3, SSNA1, PIGG, RPL28,
TLR10, MIR3939, LDHB, EML3, AC008395.1, TNFRSF10A, ZER1, KICS2, CERT1, CHRD, BOD1L1, ENSG00000238041, IFT80, SLC35F2, RARS2, SNX25P1, CTDSPL2, CTSE, AC092120.1, SPIDR, JMJD7-PLA2G4B, TTYH3, PRTG, ENSG00000234925, ZBTB49,
UBE2O, ENSG00000103472, WDR82, PCDH12, TMCO1, ZC3HC1, NIBAN2, TTC39A-AS1, PCNT, GSDME, TJP3, TSPAN12, TRAPPC2, ENSG00000247699, ICAM4, BAG5, RNY1P2, MXD1, WDR87, REXO5, ENSG00000276089, SWSAP1, HSPD1, FOXA1, PRRT2,
UBA6-DT, CLRN3, ASCC3, CCNK, AC092944.1, PIGO-AS1, ENSG00000274154, MRTFB, MORF4L1, LINC03152, PRXL2B, ATP6AP1, ZFAND3-DT, NTRK1, SERINC1, NGFR, ZNF215, CCL24, ANKRD55-AS1, NDUFB3, SIDT2, MS4A14, USP38-DT, N4BP2L2, LOC105373418,
AC023078.1, NEK6, ZNF654, SLC46A3, TIMP1, MSRB3, HLF, SV2C, PIGT, ENSG00000256632, AC019254.1, JUN, DDX19B, H2AC13, AP001437.1, ENSG00000280022, ANK3, FXYD2, SLC25A29, LRRC23, FAF1, ENSG00000235214, CAPN5, SVIP, SNAI1,
SRSF7, RIT1, FBRS, FABP2, CLN8-AS1, PARD6G, AHCTF1, LINC01126, ENSG00000232698, DHRS3, ENSG00000249761, LINC-PINT, PATL1, DLEC1, PSMG1, ENSG00000279748, AC004594.1, ASAP3, ENSG00000226356, TMX4, SLC25A37, C8G, ENSG00000229582, ZNF646, LOC124904917,
MIR1302-8, LINC01684, IGFL4, ENSG00000261884, DCUN1D4, MED20, LOC105372061, BMS1P1, BAHCC1, INPP4A, RN7SL350P, CLEC18B, RNF31, FRMD6, ENSG00000251079, ARMC9, TRERF1, ENSG00000254601, MIR6775, PARS2, ENSG00000253633, ST3GAL5, ZNF540, SPTB, PTPN12,
ENSG00000250264, POFUT4, GRIA2, USP6NL, DRC12, GNA13, CTDNEP1, RN7SL615P, RIMS3, MTX1, GPI, ENSG00000233038, NCOR1, IL18BP, GNPDA2, ENSG00000248682, AC002456.1, DRAM2, MAN2B1, FCER1G, ENSG00000256007, MAP2K1, GPIHBP1, PCLO, AC091544.2,
SCMH1, ESCO2, SHISA8, PPP1R36, AMZ2P1, ADAM15, ENSG00000252425, NCMAP, NOP14, ING3, BCLAF1, MT-RNR1, ENSG00000234402, KBTBD4, ENSG00000272525, UBE2N, RNF19A, CAPN1-AS1, AC127024.2, RGS3, ZNF700, NBR2, DPEP2, LNPEP, ZMYM6,
TMEM253, MIR3188, TTC39A, MIS18A, ABHD14A, ENSG00000280607, NME1-NME2, DENND6B, PSMB4, SPATA13-AS1, PRKACA, SMPD3, MTR, FAIM, CDH7, DDX59-AS1, ESAM-AS1, METAP1D, HACD1, CCDC106, RNF34, ZNF32, SLC71A3P, AL137060.3, DSG1-AS1,
ANKUB1, ZNF609, DCXR-DT, AP1AR, ENSG00000280537, ANKRD13D, AL049780.2, ENSG00000274760, LINC03002, GRIN2C, SLC44A3, ENSG00000274430, AASDH, AC022201.2, PLCD1, BRME1, FDPS, LOC124900398, NPEPPS, TSC22D1-AS1, ENSG00000258230, CBX1, TMEM30A-DT, ENSG00000234761, ENSG00000230138,
TMEM54, ODAD1, GLRB, GPR84, AGPS-DT, UBE2I, NPHS1, SIX3-AS1, RN7SKP103, CD22, SUGT1P4-STRA6LP, IKZF4, HEATR1, SEC23A-AS1, RN7SKP193, PLEKHH3, SPA17, LINC01144, PARP11-AS1, ZNF692-DT, GIGYF2, CARD8, AC135178.4, POLN, C5orf22,
SAMD11, LPIN2, Z99572.1, ENSG00000278020, KANK2, DLST, PWWP3A, ATXN2-AS, PHTF2, ZNF25-DT, AKIRIN2, PELI3, HLA-DPA1, HSCB, BRAP, AC095050.1, DNAJC1, TIMM8B, ZNF558, MRFAP1, PNLIPRP1, RSBN1, GPAT3, DOCK4, TRBV20OR9-2,
TMEM147-AS1, ENSG00000188185, LAMTOR2, ALOX12B, ANGEL1, CUEDC1, LINC00629, GS1-24F4.2, COL7A1, RD3, NDRG4, CCR3, LINC02391, PI4K2B, C8orf44, RGS20, SUGT1P4-STRA6LP-CCDC180, ENSG00000232663, ESR2, PRR11, JPH1, ENSG00000258404, CAPN2, LOC124903031, PMS2P4,
PEAK3, MCM8, ELL3, CDR2, ENSG00000269800, MRPL47, SKIDA1, UBE2V2, LOC100420572, ENSG00000259923, FOXK1, ENSG00000276470, NGRN, VSTM2B, SNHG29, SNORA24B, RAB8B, PA2G4, AC022509.4, SMYD3, ADCY8, KLF7, CRTAP, BTF3, GLI4,
AC002091.1, ENSG00000279063, HNRNPA0, EXD1, WDFY2, FAXDC2, RBM12B, ZNF703, ENSG00000255432, PLA2G15, GFM2, AL109945.1, SPOCK1, TXNDC15, ENSG00000231027, AC007513.1, RAB10, SLC29A2, GPSM2, NME5, UAP1, ACAT1, GRAP2, OPA1, AL392086.1,
CIB2, GABARAP, C2CD5, STBD1, HSDL2, RBM22, THNSL1, TALDO1, HPS4, ARHGAP1, ACAT2, ENSG00000272277, NIPA2, DMTN, FNIP1, WDR89, ACTG1, ENSG00000270405, SPATA20, ENSG00000119812, MIR623, CPED1, ENSG00000261832, CZIB-DT, ENSG00000270945,
HEXB, COMMD8, TMBIM6, ATP7B, ENSG00000259273, STX11, IGFBP6, ATP2A2, MED9, TTC31, CD47, HELZ, AL139099.4, KIAA1671, AC010980.1, ADAD2, ELMO1, MIR1286, KIF21A, LINC02823, NOA1, RUSF1, SMYD2, LIG3, MTND4LP3,
ANKRD26, DEFA8P, S100A11, ATP5PF, UNC45A, CCDC175, WSCD1, CDC25C, PPP4R3B-DT, PRPF38B, SLC2A2, KPNB1-DT, BRF2, NID2, ZDHHC4, C4BPB, CMBL, UBTD2, TRIM22, ERG28, ZNF276, UQCC1, NEURL3, METAP1, HLA-A,
ENKUR, DCP1B, REXO4, GPBP1, CTNNA1-AS1, CAMTA1, ENSG00000225741, SEC24D, AL355112.1, RRS1, MEOX1, ENSG00000282827, ENSG00000226652, ENSG00000217801, DNAI7, GK, ZNF562, DDX5, ZNF714, LINC01559, TUBG1, ERF, SNORD59A, HADHB, TRIQK,
RNF6, POLR1A, ENSG00000275613, ARHGDIB, CSPP1, SNX1, DDX39A, IDUA, EPHA6, HDHD3, AMPD1, POLR3E, TAF1A, ENSG00000236352, R3HDM2, FAR2, MAPK9, VILL, MEF2A, ENSG00000247735, NUDT16L1, MYBL2, SLFN13, CSTF2T, IDI1,
ENSG00000234509, MIR6871, ACTR2, IRGQ, ENSG00000224616, SEH1L, LINC01960, ENSG00000238166, PNRC1, RNU12, PHF19, KIF3A, UACA, SLC43A2, TXN, DCTN5, DHCR24, NOS3, ENSG00000204055, DHH-AS1, HMGB2, ACD, EDIL3, PPP3CA, HS3ST1,
VCPIP1, RASSF8-AS1, LOC124904890, ENSG00000215447, ACSL5, CCDC6, USP20, ENSG00000233720, NEK2, ACBD4, LOC105371062, RNU5A-7P, MGC16275, ENSG00000254554, CD34, TBC1D23, SUN1, FAM47E, IQUB, BATF, MLLT10, ZNF639, ST3GAL2, TOMM5, ENSG00000234692,
RAB3IP-DT, ARL6IP5, HSPA5-DT, MT-TL2, TRG-AS1, PAXBP1, PLK4, SMARCAL1, CRKL, NAMPT-AS1, NDUFV1-DT, KRT13, OSBP, PRKAG1, RHEX, AL118558.3, TBPL2, NAT10, ALG12, TXNIP, ASPHD1, TMEM53, RABGAP1L-DT, ENSG00000255581, CIRSR,
ENSG00000279354, PLPP5, SPATA7, GMIP, ZNF585B, MED4, SMAD7, BIRC6, RLIG1, WDR26, RPL30P12, LOXL2-AS1, TRAPPC5, RP9, ENSG00000283224, GALNTL5, ENSG00000224510, STK10, APOO, STRIP2, TRMT13, AC064807.2, ENSG00000231808, LOC124904701, MRPS12,
RSRP1, ENSG00000259461, YTHDF2, MAFA, AP002433.1, ENSG00000269145, FDFT1, MAP2K6, ENSG00000260806, RPF2, ABLIM1, AFAP1L1, LSM14B, MTNAP1, NHSL1, USP27X, DAGLB, NIPA1, LENG8-AS1, LOC100289230, C4orf33, LAMA3, TRAPPC11, AC053503.5, BLOC1S4,
CBFA2T2, HNRNPD, BTBD10, ACADVL, SNORD3J, MINCR, NDFIP1, TTC23, ENSG00000272741, HMGB1, CTBP2, TTC7B, NABP1, PPIL2, GPBP1L1, ISY1-RAB43, MRC2, MIA2-AS1, GGPS1, SNAP25-AS1, SLC49A4, ACSS1, SCAMP4, ENSG00000251304, CRK,
TIRAP-AS1, CLEC12A, MRPL19, AC016526.4, AHSA2P, ENSG00000225173, LARP1, BAZ1A-AS1, SLC35B1, CPEB4, ENSG00000268173, ENSG00000277444, SPRING1, LRRC34, INO80B, ALDOA, ENSG00000229388, NAIF1, NCOA5, LOC105375523, CFAP53, TTC22, INKA2-AS1, PMEL, NUP58,
ZC3H12C, BRWD3, MYBBP1A, ATP6V0B, SLC7A11, DENND5B-AS1, SLC25A15, CDC73, RHOG, AL353771.1, PRKCQ-AS1, MPZ, LRBA, SCTR, POGLUT2, ANKRD52, MIDN, POP4, CLPB, MYLIP, C8orf58, SP3, CUL7, NFKB2, PPM1H,
CRYBG2, UPP1, PCMTD2, PAN3, ENSG00000219993, CAMKK2, KCTD15, AL359182.1, TCEANC, RNF4, MIR3124, EHBP1, USP33, ENSG00000229647, TUBA1A, BTG2-DT, SUOX, DBF4, NPHP3, TMEM106A, STOML2, SLAIN2, MYO1G, PISD, SPICE1,
ZSWIM4, LRRC37A3, STX4, AC004542.1, TUT7, ENSG00000237784, BRIP1, LOC105373888, SPATA4, ENSG00000260608, PI4KA, GFER, AC097641.2, MTF1, ZNF561-AS1, AC020910.5, N4BP1, DDX27, MIR5787, MRPS16, ENSG00000272994, MIR6508, S100A8, CDK2, TMTC4,
ZNF383, AC104564.3, LAMC2, LOC100288637, AL355303.1, ADSL, KLHL42, DDHD1, ABRACL, DLGAP1-AS6, CCNT1, RNU6-666P, AP001160.2, CD46, ALDH16A1, NUP133, VLDLR-AS1, FXYD6, ENSG00000279799, LINC01215, MAPKAPK5, RBM34, SYVN1, ANKRD12, LINC02875,
RC3H1, RNU6-434P, UNC119, OSGEPL1, DPAGT1, ENSG00000258674, RNU6-1126P, LIG4, GORAB-AS1, FAM131B-AS2, GMPS, RHBDF2, RNF121, EFNA4, GTF2IP22, ENSG00000269403, SLC39A1, ENSG00000272693, MT-TG, GRIN3B, CAVIN3, ENSG00000257800, FBXO33, HIGD1A, MAP3K3,
ENSG00000145979, ZXDC, UBE2Q2P2, HILPDA-AS1, ENSG00000233664, CTC1, C1QTNF1, SDCBP2-AS1, MKS1, ENSG00000235816, PLCE1, FCN1, CCSER2, FCHO2, PIK3R4, ENSG00000278863, ENSG00000260892, AC022916.4, EXOSC1, UBXN11, LINC00460, ENSG00000247199, ACLY, TMTC3, SENP5,
MIR100HG, ENSG00000188365, ENSG00000251317, SEC24B-AS1, GET4, AL133343.1, ENSG00000278997, ZDHHC12, PRNT, MRPL9, CSDE1, ZFAS1, AIFM2, ITGB1BP1, IGFLR1, DBN1, LOC105371090, SIM2, IFI35, C10orf88B, LINC01902, LENG1, PARD3B, DLL1, WDR20,
ENSG00000273189, MERTK, PAQR5, UBE2T, ENSG00000213016, LOC100420966, SSBP2, C9orf72, INTS2, MTFR1L, FBXO6, OTOA, DOCK2, ENSG00000257808, SNX29, MTMR4, RNA5SP211, AL359636.1, RABGAP1, LMBR1, PJA2, FGFR4, CYB561, NAXD, PIEZO1,
LSM3, ARHGEF1, PIN1, DHX36, IL7R, COX8CP1, TPM4, RNA5S17, PLK5, RIC1, SLC25A30, STARD4-AS1, PITRM1, ENSG00000213871, OPTN, SLC35A5, ARMC2, BCAS3, AHR, ENSG00000244301, LINC00682, CNTROB, LRRC51, MRPS15, PENK-AS1,
TTC21B, RNF43, ASPH, OR6B3, AP001189.5, HEXA, CYP27C1, C9orf57, DECR1, AC135050.5, ARFGEF1, FNDC3B, SLC5A6, POLR2C, NCKAP5L, ELP3, BCL11B, MGLL, ENSG00000260007, CCDC30, SERHL2, SHISAL2B, HAUS6, SEMA7A, NUB1,
DSTYK, IFIT3, COA1, AL353803.2, ENSG00000213003, SNRPC, NMRAL1, AKR1D1, EXOSC4, MDFIC, GNAI1, ENSG00000233456, AC018653.3, TMEM187, HMGA2, SRBD1, NSMF, SNIP1, APOL6, SNRPE, TIMM50, SNX6, LYPLAL1, DLC1, LCDR,
SERPINB1, ZFYVE19, ORC3, AC243960.3, AC005609.5, AC092171.4, MYSM1, CWF19L2, PSME3IP1, ATRAID, Z99774.1, NDUFV3, RPL13A, MED18, FLYWCH2, ENSG00000227706, LSM7, CDAN1, CPSF6, SIRT1, LOC100421173, TMEM87B, MIR187, DCAF1, LOC101929408,
DOCK3, GEMIN2, LOC124903931, RNVU1-14, AL354919.2, KCNAB2, RALB, ENSG00000263370, GNB1-DT, RB1CC1, PRKCG, ZNF541, PRSS30P, RIGI, ZFYVE16, ENSG00000223725, FANK1, UBE2S, PRR3, MYO1B, BFSP1, LIMK2, CEP57L1, ADGRL1-AS1, PHLPP2,
ENSG00000249206, TTLL9, MYD88, TXNRD2, TCAF1, TMEM120B, LRRC4, DGKZ, BLVRA, ATXN1L, NUSAP1, GOLGA3, ENSG00000236527, SLC9A8, DPYD, ATP5MJ, ACOT7, SLC43A1, CMTM3, GPR65, HNRNPA1, NACC2, CALML4, STK32B, PPIA,
ITGB3BP, RPL29, C15orf62, ZDHHC8BP, FOXM1, TSNAX, NCDN, CD300A, CDK16, ENSG00000256237, TSN, EXTL1, PRCP, TSC22D2, PWP2, AL136301.1, FES, HPCAL1, LINGO1, SLC25A26, POC1B-GALNT4, ARC, ABHD5, VTA1, NEUROG2,
LYSMD4, AC010271.2, ARHGAP25, ENSG00000229140, EPOR, NKD1, RPS2P32, TIGAR, CC2D1B, CTBP1, TECPR1, AC079610.1, H2AC6, TMX1, SLA2, ARID5A, PARP12, PTTG1IP, RPL26L1-AS1, AC015819.2, ENSG00000267036, ENSG00000260861, ELOVL5, LILRA4, SNRNP40,
NKIRAS1, PDCD4, NUFIP2, NUDC, HHAT, AL117335.1, RAD54B, APEX1, GNL1, STAB1, DYNC1LI2, SNRK, ENSG00000260537, BCL7B, ENSG00000264589, PPP6R3, NFKBIL1, AD000671.3, ANKHD1, LOC124904695, ARPC2, DIPK1B, LINC00921, LAT, LINC02210,
SSPN, SLC35E1, SRP72P2, PRDM8, SBNO1-AS1, SORT1, ENSG00000280326, VRK3, SMG1P5, ETV2, ENSG00000280776, VPS33B-DT, CACNA1A, IL6ST-DT, C1orf87, ENSG00000234026, LINC02615, GCSIR, ZNF100, CAMK2D, EGR2, OSBPL11, RRAS, ITGA4, OAF,
Z94721.1, ENSG00000156273, ENSG00000228323, LINC01504, SLPI, TNFSF8, BBS4, FAP, SOCS5, RPL15P11, RCCD1, ZBTB6, TOPORS, MIR3945, ENSG00000245904, RNU5A-1, SUCLA2-AS1, GRHL2-DT, ACTR5, STMN1, METTL26, AC007686.3, RPL13P, SLC25A21, PCMT1,
AC006449.6, LY6H, CALU, NAA15, AL139035.1, PAX6, BRPF1, SNORA55, UTP6, VPS26C, CLASRP, ZNF57, ENSG00000248101, C21orf58, GADD45A, SLC25A20, AC105020.6, ZRANB3, CCDC134, POLDIP2, ENSG00000271380, EXD2, TNKS, RNA5SP54, MSRB2,
DRAP1, REG4, NT5M, AL080276.2, CLDN16, ENSG00000230400, LINC00869, MUC20, FOXJ2, ENSG00000172974, LRG1, TTC13, TRAF3IP2-AS1, AL161793.1, TMEM156, HBD, CPA3, MED30, ELOC, PDE7A, ENSG00000280530, RNU6-511P, LIMS1-AS1, BAIAP3, VMA12,
ZFYVE1, GAD1, GEMIN6, CLNK, ACSS2, PYGL, LINC02777, RBM17, OXSR1, ATP8B1-AS1, MIR7156, CHSY3, RNF44, ENSG00000282682, NAA60, ENSG00000272933, PNPLA7, AC099063.1, PLA1A, COQ5, MGAT4B, LOC613206, GLT1D1, XYLT1, MIA2,
CFAP97, FBXL19, SEC23IP, FBRSL1, NSD3, VPS28, AC020900.1, ENSG00000270024, RPL27AP2, AC126763.1, PARP10, RLIM, EVI2B, TDP2, ENSG00000196096, NPBWR2, IL1RN, RPS6KA1, AC073530.1, WDR3, FAM171B, SRCAP-AS1, ENSG00000283208, TRUB2, IFT88,
EFCAB7, TRPC6P1, NBPF26, PRPF38A, RNA5SP382, MIR5091, RNU1-123P, ENSG00000184523, ADGRG5, RPAIN, GPR85, KCNS3, MT-TP, GSN, AC087260.1, RPL36, DALRD3, ENSG00000203709, IQCB1, KDM3A, LHX4, ENSG00000224467, DDB2, MND1, CIITA,
CDH22, SLC12A2-DT, ZBTB1, AGAP2, IGSF9B, GLIPR1, RPL9P14, ITSN1, CEBPD, EML6, CDK8, RTN1, RIPOR1, INS, FCRLB, NLRP1, AKR1B10, DNAJC5, RNF220, QTMAN, FAM41C, DCAF11, ENSG00000274167, LAT2, ENSG00000253669,
CA1, LOC100419859, TP53AIP1, ENSG00000261831, KNSTRN, BORCS7, ELOVL6, SMARCAD1, ZNF174, FAM13B, TBC1D15, AL109811.4, ZEB2, BISPR, ZACN, PLD2, TMEM255B, ZCCHC14, PEX39, ENSG00000224963, AMD1, ATM, TNPO1, ENGASE, RRAGA,
SAXO4, RTP3, SMPD2, ACSL3, STK31, ENSG00000266824, CEP72, KDM4A, TRIM36, AC084876.1, AC040914.1, DLG4, IMPA1, MKI67, ENSG00000274922, ROPN1L, COPS9, ARFGAP1, ENSG00000267121, MANBAL, AC144836.1, FNBP1L, RN7SL555P, GATA2, CD2AP,
LARGE1, RPS10-NUDT3, BTBD3-AS1, SMCHD1, ZDHHC17, ADGRG3, ZCCHC18, ZBED4, ENSG00000236323, PHC1, ST20, GADD45B, STK32C, TGIF2, NAPG, ELMOD3, MIR8059, ZNF155, CBFA2T3, ENSG00000225407, ENSG00000181135, SIL1, CISD3, ID3, CPLX2,
DDX18, LETM1, UTP25, VEZF1, CENPI, RASSF3-AS1, CEP55, ETV6, SRGAP3, BBLN, NQO1-DT, ENSG00000268750, ENSG00000253720, ARNT, TBX18, AC019193.2, SPC25, CDC20, LINC02863, SNORD45C, ZSWIM1, LOC101927687, ENSG00000253917, EPC1-AS1, RNU6-952P,
ZNF397, RAB39B, ASCL5, ENSG00000176124, GTF3C5, AL132712.1, CDRT15P3, ADCY4, RAB2B, SPATA24, PCYT1A, RN7SL798P, AL356017.1, ENSG00000258048, USP34, MT-ND2, LINC03143, RNF168, CHD7, AP5Z1, IER5, CDC42SE1, ENSG00000175170, AATF, ENSG00000278962,
PPP2R5CP, ISY1, SMURF2, FAM78A, MTERF4, LINC00051, KIFC1, CGB1, RFX1, UQCR10, ENTPD1-AS1, SRPRA, CTSC, ECM1, RN7SL688P, LGR6, PKD2L2, ENSG00000259354, EFR3A, UVSSA, BOP1, C5orf15, CTDSP2, CLEC4A, TCFL5,
ENSG00000260233, PDIA5, SGF29, GHET1, AC008734.2, ANKRD53, ATAD2, GXYLT1
